# NSF

Organism: Homo sapiens
Source: Harmonizome dataset Pathway Commons Protein-Protein Interactions
Set type: interacting protein
Association: protein-protein associations from low-throughput or high-throughput protein-protein interaction data
Measurement: association by data aggregation

N-ethylmaleimide-sensitive factor.  (NCBI Entrez Gene Database, 4905)

Genes (1713):
AARS1, AASDHPPT, ABCD1, ABCF1, ABCF3, ABI1, ABR, ABRAXAS1, ABRAXAS2, ACADVL, ACAP2, ACBD5, ACIN1, ACLY, ACOT11, ACOT8, ACP1, ACSF2, ACSL3, ACSL5, ACTB, ACTG1, ACTG2, ACTL6A, ACTN1,
ACTN2, ACTN3, ACTN4, ACTR1A, ACTR2, ADAM10, ADAP1, ADD1, ADD3, ADK, ADNP, ADRB2, ADRM1, AFG2A, AFG2B, AFG3L2, AGK, AGPAT5, AGPS, AHCY, AHNAK, AIDA, AIMP1, AIP, AKAP8,
AKT1, AKT1S1, ALAD, ALDH18A1, ALDH1B1, ALDH1L2, ALDH2, ANAPC1, ANAPC2, ANAPC7, ANKFY1, ANKRD11, ANLN, ANXA1, ANXA11, ANXA2, ANXA3, ANXA4, ANXA5, ANXA6, ANXA7, ANXA9, AP1B1, AP1G1, AP1M2,
AP1S1, AP2A1, AP2A2, AP2B1, AP2M1, AP3B1, AP3D1, AP3M1, AP3S1, APBB1, APBB1IP, APEH, API5, APP, APPL2, AQR, ARAF, ARAP1, ARAP3, ARCN1, ARF1, ARF3, ARF4, ARF5, ARF6,
ARFGEF1, ARFGEF2, ARFIP1, ARFRP1, ARGLU1, ARHGAP1, ARHGAP17, ARHGAP18, ARHGAP35, ARHGAP4, ARHGAP8, ARHGEF1, ARHGEF10L, ARHGEF2, ARHGEF26, ARHGEF7, ARID1A, ARL1, ARL15, ARL2, ARL5A, ARL6IP1, ARL8A, ARL8B, ARRB1,
ASAH1, ASPSCR1, ATAD1, ATAD3A, ATAD3C, ATG12, ATG14, ATG16L1, ATG3, ATG5, ATG7, ATL3, ATM, ATP1A1, ATP1A2, ATP1A3, ATP1A4, ATP2A1, ATP2A2, ATP2A3, ATP2B1, ATP2B2, ATP2B3, ATP2B4, ATP4A,
ATP5F1B, ATP6V0C, ATP6V0D1, ATP6V1A, ATP6V1B2, ATP6V1C1, ATP6V1C2, ATP6V1D, ATP6V1E1, ATP6V1G1, ATP6V1H, ATR, ATRX, ATXN10, AURKA, AURKB, B3GAT3, BABAM1, BABAM2, BAG6, BAIAP2, BAZ1A, BAZ1B, BCAP29, BCAP31,
BCAS2, BCCIP, BCL7C, BCLAF1, BECN1, BET1, BID, BIN1, BLM, BLOC1S1, BLOC1S2, BLOC1S4, BLOC1S5, BLOC1S6, BNIP1, BRCC3, BRD2, BRD4, BRD7, BRD8, BRIX1, BTAF1, BUB1, BUB1B, BUB3,
BZW1, BZW2, CAB39, CACYBP, CADPS2, CALM1, CALR, CAMK2D, CAND1, CANX, CAP1, CAPG, CAPN2, CAPZA1, CAPZB, CARD10, CARD9, CARS1, CASK, CASP14, CAT, CBR1, CCDC50, CCNB1, CCND1,
CCNT1, CCT2, CCT3, CCT4, CCT5, CCT6A, CCT7, CCT8, CD28, CD9, CDC16, CDC20, CDC23, CDC27, CDC37, CDC42, CDC42BPB, CDC42BPG, CDC42SE2, CDC5L, CDC73, CDH1, CDIPT, CDK1, CDK11A,
CDK12, CDK3, CDK4, CDK5, CDK9, CDKN2AIP, CENPV, CEP126, CFL1, CHD1L, CHD3, CHD4, CHD7, CHD8, CHEK1, CHERP, CHI3L1, CHMP1A, CHMP1B, CHMP2A, CHMP4B, CHMP5, CHMP6, CHP1, CIB1,
CISD2, CKAP4, CKAP5, CLASP1, CLASP2, CLCN7, CLGN, CLIC1, CLINT1, CLN5, CLP1, CLPB, CLPX, CLTA, CLTC, CNN2, CNOT1, CNOT10, CNOT11, CNOT12, CNOT3, CNOT9, CNPY3, COG3, COG4,
COG5, COLGALT1, COMMD3, COPA, COPB1, COPB2, COPE, COPG1, COPG2, COPS3, COPS5, COPS6, COPZ1, CORO7, CPLX1, CPNE1, CPNE3, CPSF1, CPSF2, CPSF3, CPSF4, CPSF6, CPSF7, CPT1A, CRYAB,
CSDE1, CSE1L, CSK, CSNK1A1, CSNK1D, CSNK1G3, CSNK2A2, CSTF3, CTNNA1, CTNNB1, CTNND1, CTPS1, CTPS2, CTSA, CTTN, CUL1, CUL3, CUL4A, CUL4B, CUX1, CWC15, CYFIP1, CYFIP2, CYRIA, CYRIB,
CYTH1, CYTH2, CYTH3, DARS1, DCTN1, DCTN2, DCTN3, DDB1, DDOST, DDX1, DDX17, DDX19A, DDX19B, DDX21, DDX23, DDX39A, DDX39B, DDX3X, DDX41, DDX42, DDX46, DDX47, DDX5, DDX6, DEPDC7,
DGKK, DGKQ, DHCR24, DHCR7, DHX15, DHX8, DHX9, DIAPH1, DIAPH3, DIDO1, DIS3, DLST, DMAP1, DNAH1, DNAJA1, DNAJA2, DNAJC13, DNAJC9, DNM1, DNM1L, DNM2, DNM3, DNMBP, DOCK1, DOCK2,
DOCK5, DOCK6, DOCK8, DOP1B, DPF2, DPYSL2, DRD2, DRG1, DSP, DST, DSTN, DTNBP1, DTYMK, DUSP23, DUSP3, DYNC1H1, DYNC1I2, DYNC1LI1, DYNC1LI2, DYNLL1, DYNLRB1, EBNA1BP2, ECPAS, ECSIT, ECT2,
EDC4, EEA1, EEF1A1, EEF1D, EEF1G, EEF2, EEFSEC, EFTUD2, EGFR, EHD1, EHD4, EHMT1, EIF2B1, EIF2B2, EIF2B3, EIF2B4, EIF2B5, EIF2D, EIF2S1, EIF2S2, EIF2S3, EIF3B, EIF3D, EIF3E, EIF3F,
EIF3G, EIF3H, EIF3I, EIF3L, EIF4A1, EIF4A2, EIF4A3, EIF4G1, EIF4G2, EIF4G3, EIF5B, ELAVL1, ELF2, ELMO2, ELMO3, ELP1, ENAH, EPB41L2, EPB41L3, EPB41L5, EPCAM, EPHA2, EPHB2, EPPK1, EPS8,
EPS8L2, EPS8L3, ERAL1, ERAP1, ERBB3, ERBIN, ERCC1, ERCC6L, ERG28, ERGIC1, ERGIC2, ERGIC3, ERLIN1, ERLIN2, ESYT1, ESYT2, ETF1, ETHE1, ETV6, EWSR1, EXOC1, EXOC2, EXOC3, EXOC4, EXOC5,
EXOC6, EXOC7, EXOC8, EXOSC10, EXOSC6, EXPH5, FAF1, FAF2, FAM120A, FANCD2, FANCI, FAR1, FAR2, FASN, FDFT1, FEN1, FER, FERMT1, FES, FGD3, FGD4, FHOD1, FIG4, FIP1L1, FKBP8,
FLII, FLNB, FLOT1, FNBP1L, FNTA, FRMPD3, FUBP1, FUNDC2, FUS, FYTTD1, G3BP1, G3BP2, G6PD, GAA, GABARAP, GABARAPL2, GABBR1, GABBR2, GADD45GIP1, GALC, GALK1, GAPDH, GAPVD1, GARS1, GART,
GATAD2A, GATAD2B, GBA1, GBF1, GCN1, GDI1, GDI2, GEMIN4, GEMIN6, GFAP, GFPT1, GFPT2, GIGYF2, GLYR1, GM2A, GMPS, GNA11, GNA12, GNA13, GNA14, GNAI1, GNAI2, GNAI3, GNAL, GNAO1,
GNAQ, GNAS, GNAT3, GNB1, GNB3, GNPAT, GOLGA7, GOLGB1, GOLIM4, GOLPH3, GOLPH3L, GOLT1B, GOPC, GOSR1, GOSR2, GPRC5A, GPS2, GPT2, GRB2, GRIA2, GRIA3, GRIA4, GRIPAP1, GRK2, GRK3,
GRTP1, GSDME, GSK3B, GSPT1, GTF2I, GTF3C1, GTF3C2, GTF3C3, GTF3C4, GTF3C5, GTPBP1, GTPBP4, GULP1, GYS1, HADHA, HADHB, HARS1, HAT1, HAUS1, HAUS3, HAUS7, HAX1, HBS1L, HCFC1, HDAC1,
HDAC2, HDLBP, HEATR3, HELLS, HGS, HIC2, HIP1, HIP1R, HIRA, HLA-A, HLA-B, HLA-C, HLA-H, HLTF, HNF4A, HNRNPA0, HNRNPA1, HNRNPA2B1, HNRNPA3, HNRNPAB, HNRNPC, HNRNPD, HNRNPF, HNRNPH1, HNRNPK,
HNRNPM, HNRNPR, HNRNPU, HOOK1, HOOK2, HSD17B12, HSD17B4, HSDL2, HSP90AA1, HSP90AA2P, HSP90AA4P, HSP90AB1, HSP90AB2P, HSP90AB4P, HSP90B1, HSPA12A, HSPA1B, HSPA5, HSPA6, HSPA8, HSPA9, HSPB1, HSPD1, HTATSF1, HTT,
HUWE1, IARS1, IDH1, IDH2, IK, IKBIP, IKBKB, IKBKG, ILF2, ILF3, ILK, ILKAP, IMMT, IMPDH2, INTS1, INTS12, INTS13, INTS3, INTS6, INTS8, IPCEF1, IPO5, IPO7, IPO8, IPO9,
IQGAP1, IQGAP2, IQGAP3, IRF2BPL, IRF9, IST1, ITGA6, ITGB1, ITGB2, ITGB4, ITPK1, JAK1, KANSL1, KARS1, KCTD12, KDM1A, KHDRBS1, KHSRP, KIF11, KIF1A, KIF20B, KIF21A, KIF27, KIF2A, KIF2C,
KIF4A, KIF5A, KIF5B, KIF5C, KIFBP, KIFC1, KLC1, KLC2, KLC4, KMT2D, KNL1, KNTC1, KPNA1, KPNA2, KPNB1, KRAS, KRT27, KRT31, KRT33B, KRT35, KRT36, KRT82, KRT85, KTI12, KTN1,
LAMP1, LAMP2, LAMTOR3, LANCL1, LARS1, LAS1L, LBR, LCP1, LDHA, LDLRAP1, LEMD3, LENG9, LGALS3, LGALS4, LGMN, LGR5, LIMS1, LIN7C, LLGL2, LMAN2, LMNA, LMO7, LPCAT1, LPCAT2, LRBA,
LRCH4, LRP10, LRPPRC, LRRC1, LRRC40, LRRC47, LRRC59, LRRC8C, LRWD1, LSG1, LUC7L2, LYN, M6PR, MACF1, MAD1L1, MAD2L1, MAGED2, MAGEE2, MAP1S, MAP2K2, MAP2K3, MAP2K4, MAP2K7, MAP3K5, MAP7,
MAPK1, MAPK13, MAPK14, MAPK3, MAPK7, MAPK8, MAPK8IP3, MAPKAPK2, MAPKAPK3, MAPRE1, MARCKSL1, MARK2, MARS1, MATR3, MBD3, MBP, MCM2, MCM4, MCM6, MDN1, MED12, MED12L, MED16, MED4, MELK,
METTL13, MICU1, MIMS1, MLH1, MLKL, MOB1B, MOGS, MON2, MORF4L1, MORF4L2, MOSPD2, MPP2, MRE11, MRPL53, MSH2, MSH6, MTA2, MTA3, MTOR, MTREX, MVB12A, MVP, MX1, MYBBP1A, MYH10,
MYH14, MYH9, MYL12B, MYL6, MYO15B, MYO18A, MYO1E, MYO1F, MYO6, MYO7B, MYOF, NAA15, NAAA, NACA, NACC1, NAGLU, NAPA, NAPB, NAPG, NAT10, NBN, NCAPD2, NCAPG, NCAPH, NCKAP1L,
NCOR1, NCOR2, NCSTN, NDC80, NDUFA5, NDUFS1, NEDD1, NEFL, NEK6, NEK9, NELFB, NELFCD, NEU1, NF1, NF2, NFIC, NFKB2, NIBAN1, NIBAN2, NIPBL, NIPSNAP1, NIPSNAP2, NKIRAS2, NOLC1, NOMO1,
NONO, NPM1, NR2C2, NR2F2, NR2F6, NRAS, NRBF2, NRBP1, NRDC, NRG1, NSDHL, NSMCE3, NSUN5, NTPCR, NUCLEOLIN, NUDC, NUDT21, NUDT4, NUF2, NUP107, NUP153, NUP155, NUP37, NUP50, NUP93,
OGDH, OGDHL, OLA1, OPLAH, ORC2, ORC3, OSBP, OSBPL10, OSBPL11, OSBPL3, OSBPL8, OTULINL, OXSR1, PABPC1, PABPC3, PABPC4, PABPN1, PACSIN2, PAICS, PAK1, PAK4, PARK7, PARP1, PARP4, PARVA,
PARVB, PAXIP1, PBDC1, PBRM1, PCBP1, PCBP2, PCF11, PCNT, PCTP, PCYOX1, PDCD4, PDCD6, PDCD6IP, PDHA1, PDHB, PDIA6, PDLIM7, PDS5A, PDS5B, PDZD8, PELO, PELP1, PFKL, PFKM, PFKP,
PGAM1, PGAM5, PHB1, PHB2, PHGDH, PHLDA2, PHLDA3, PHLDB1, PICALM, PICK1, PIGS, PIK3C2B, PIK3C3, PIK3R1, PIK3R4, PIN1, PITPNA, PITPNB, PITPNM1, PKM, PKN2, PKP1, PKP3, PLA2G4A, PLA2G4B,
PLAA, PLEC, PLEK2, PLEKHA1, PLEKHA2, PLEKHA5, PLEKHA7, PLEKHF2, PLEKHG3, PLEKHH1, PLIN3, PLK1, PLLP, PLOD1, PLRG1, PLS1, PLS3, PMF1, PMS2, PNN, POGZ, POLD1, POLE, POLR1C, POLR2A,
POLR2E, POLR3D, POLR3E, POTEE, PPA2, PPFIA1, PPIA, PPM1A, PPM1B, PPM1D, PPP1CA, PPP1CB, PPP1CC, PPP1R7, PPP1R9B, PPP2CA, PPP2CB, PPP2R1A, PPP2R1B, PPP2R2A, PPP4R3A, PPP5C, PPT1, PRAF2, PRCC,
PRDX5, PRKAA1, PRKAA2, PRKAB1, PRKAB2, PRKACA, PRKACB, PRKAG1, PRKAG2, PRKAR2A, PRKCD, PRKDC, PRMT1, PRMT5, PRP4K, PRPF19, PRPF3, PRPF40A, PRPF6, PRPF8, PRR4, PSAP, PSEN1, PSMA4, PSMC1,
PSMC2, PSMC3, PSMC4, PSMC5, PSMC6, PSMD1, PSMD11, PSMD12, PSMD13, PSMD14, PSMD2, PSMD3, PSMD6, PSMD7, PSTPIP2, PTBP1, PTBP2, PTBP3, PTGES2, PTK2, PTK2B, PTP4A1, PTPN1, PTPN12, PTPN6,
PTPN9, PTPRB, PTPRC, PTPRG, PTPRJ, PTPRK, PTPRO, PUF60, PUM1, PUM2, PURA, PWP1, QARS, RAB10, RAB11A, RAB11B, RAB13, RAB14, RAB17, RAB18, RAB19, RAB1A, RAB1B, RAB20, RAB21,
RAB23, RAB24, RAB25, RAB2A, RAB33B, RAB35, RAB3A, RAB3GAP1, RAB3GAP2, RAB43, RAB5A, RAB5B, RAB5C, RAB6A, RAB7A, RAB8A, RAB9A, RABAC1, RABEP1, RABL2A, RABL3, RABL6, RAC1, RAC2, RACGAP1,
RACK1, RAD18, RAD21, RAD50, RAE1, RALA, RALB, RALY, RAMP3, RAN, RANBP1, RANBP17, RANBP2, RANGAP1, RAP1A, RAP1GDS1, RAP2B, RAPGEF4, RARS1, RASL11A, RAVER1, RB1, RBBP4, RBBP5, RBBP7,
RBM10, RBM14, RBM15, RBM17, RBM39, RBM4, RBM45, RBM7, RBMX, RBX1, RCOR1, REPS1, RFC2, RFC3, RFC4, RFC5, RFX1, RFX5, RGS20, RHEB, RHOA, RHOF, RHOG, RHOT1, RHOT2,
RIC8A, RIF1, RIMS1, RIN1, RING1, RINT1, RIOK1, RMND1, RNF130, RNF17, RNF2, RNF32-DT, RNH1, RNPEP, ROCK1, ROCK2, RPL12, RPL13, RPL19, RPL22, RPL23A, RPL24, RPL3, RPL31, RPL36,
RPL4, RPL7A, RPL8, RPLP0, RPLP1, RPN1, RPN2, RPS13, RPS14, RPS18, RPS19, RPS25, RPS3, RPS6KA1, RPS6KA2, RPS6KA3, RPS6KA4, RPS6KA5, RPS6KB2, RRAS, RRAS2, RRM1, RSF1, RSU1, RTCB,
RTN3, RUBCN, RUBCNL, RUFY1, RUVBL1, RUVBL2, RXRB, SACM1L, SAP18, SAR1A, SARNP, SART1, SART3, SCAF8, SCAMP1, SCAMP2, SCAMP3, SCAMP4, SCARB2, SCCPDH, SCFD1, SCFD2, SCP2, SCRIB, SCYL1,
SCYL2, SDF4, SDHA, SEC22B, SEC23A, SEC23B, SEC24C, SEC31A, SEC31B, SEC61A1, SEC61B, SEC61G, SEC63, SEH1L, SEL1L, SELENBP1, SENP3, SEPTIN10, SEPTIN11, SEPTIN14, SEPTIN2, SEPTIN7, SEPTIN8, SEPTIN9, SERPINB8,
SERPINH1, SETX, SF3A1, SF3A2, SF3A3, SF3B1, SF3B2, SF3B3, SF3B4, SFI1, SFPQ, SFT2D2, SFT2D3, SFXN1, SFXN3, SFXN4, SGK3, SGPL1, SH2D3A, SH3BP1, SH3GL2, SH3GLB1, SH3GLB2, SHB, SHC1,
SHD, SHMT2, SHOC2, SHROOM3, SIGMAR1, SIN3A, SKP1, SLC1A5, SLC25A1, SLC25A11, SLC25A12, SLC25A13, SLC25A24, SLC25A3, SLC25A33, SLC25A5, SLC27A4, SLC2A4, SLC30A9, SLC3A2, SLC7A5, SLIRP, SMAD2, SMAD4, SMARCA2,
SMARCA5, SMARCAD1, SMARCB1, SMARCC1, SMARCC2, SMARCD1, SMARCE1, SMC1A, SMC2, SMC3, SMC4, SMCHD1, SMN2, SNAP23, SNAP25, SNAP29, SNAPC4, SNAPIN, SND1, SNF8, SNPH, SNRNP200, SNRNP40, SNRNP70, SNRPA,
SNRPA1, SNRPB2, SNRPD1, SNRPD3, SNRPE, SNTB2, SNUPN, SNW1, SNX1, SNX12, SNX13, SNX14, SNX15, SNX17, SNX2, SNX27, SNX3, SNX4, SNX5, SNX6, SNX7, SNX8, SNX9, SPC25, SPECC1L,
SPEN, SPTAN1, SPTBN1, SQOR, SQSTM1, SREK1, SRP19, SRP54, SRP68, SRP72, SRP9, SRPK1, SRPRA, SRRM1, SRRM2, SRSF1, SRSF11, SRSF2, SRSF3, SRSF4, SRSF5, SRSF6, SRSF7, SSRP1, SSUH2,
STAB1, STAG1, STAG2, STAM, STAMBPL1, STARD10, STARD5, STARD7, STAT1, STAT3, STAT5A, STAT5B, STAT6, STAU1, STEAP3, STK24, STK38, STK39, STOML2, STX12, STX16, STX17, STX18, STX1A, STX1B,
STX2, STX3, STX4, STX5, STX6, STX7, STX8, STXBP1, STXBP2, STXBP3, STXBP5, SUGT1, SUMO1, SUMO2, SUN2, SUPT16H, SUPV3L1, SURF4, SWAP70, SYK, SYMPK, SYNCRIP, SYNE2, SYNJ2BP, SYT1,
SYT11, SYT12, SYT15, SYT2, SYT3, SYT5, SYT6, SYT7, TAF12, TAF15, TAF5L, TAF9, TAGLN2, TANC2, TAOK1, TAOK3, TAP1, TAP2, TARDBP, TARS1, TBC1D1, TBC1D10B, TBC1D15, TBC1D17, TBC1D4,
TBC1D9B, TBL1XR1, TCOF1, TCP1, TEC, TECPR1, TECR, TELO2, TFRC, TGFBRAP1, TGM3, THAP1, THOC1, THOC2, THRAP3, TIAL1, TIMM23, TIMM50, TJP1, TJP2, TLN1, TLN2, TM9SF1, TMED1, TMED10,
TMEM109, TMEM33, TMOD2, TMOD3, TMPO, TNFAIP2, TNFAIP8, TNK1, TNKS, TNPO1, TNPO2, TOM1, TOX4, TP53BP2, TPD52, TPD52L2, TPM3, TPP1, TPR, TPX2, TRAP1, TRAPPC3, TRAPPC4, TRAPPC5, TRIM21,
TRIM24, TRIM28, TRIP12, TRIP13, TRMT1L, TRRAP, TRUB1, TSC1, TSG101, TSPAN8, TTC19, TTC39B, TTI1, TTK, TUBA1C, TUBA3E, TUBA4A, TUBAL3, TUBB, TUBB1, TUBB3, TUBB4A, TUBB4B, TUBB8, TUBG1,
TUBGCP2, TUBGCP3, TUBGCP4, TUFM, TWF1, TXLNA, TXLNG, U2AF1, U2AF2, U2SURP, UBA1, UBA5, UBA7, UBC, UBE2M, UBE2N, UBE2Q1, UBE2S, UBE3C, UBL4A, UBN1, UBXN1, UCHL1, UCHL3, UCHL5,
UCK2, UGGT2, UHRF1, UIMC1, ULK3, UMPS, UNC13B, UNC13C, UNC13D, UNC45A, UNC93B1, UNG, UPF1, UPF2, UQCRC2, URGCP, USE1, USH1C, USO1, USP10, USP15, USP24, USP39, USP48, USP8,
USP9X, UVRAG, VAC14, VAMP1, VAMP2, VAMP3, VAMP7, VAMP8, VAPA, VAPB, VARS1, VASP, VAV2, VCP, VDAC2, VIM, VIPAS39, VPS11, VPS16, VPS18, VPS25, VPS26A, VPS28, VPS29, VPS33A,
VPS33B, VPS35, VPS36, VPS37B, VPS39, VPS45, VPS4A, VPS4B, VPS51, VPS52, VRK1, VSNL1, VTA1, VTI1A, VTI1B, WAPL, WASF2, WASH2P, WASHC2A, WASHC4, WASHC5, WASL, WDFY1, WDFY3, WDR18,
WDR33, WDR5, WDR77, WDR82, WIPI1, WIZ, WLS, WRNIP1, XPO1, XPO4, XPO5, XPO6, XPO7, XPOT, XRCC4, XRCC5, XRCC6, XRN2, YBX3, YEATS4, YIF1A, YKT6, YLPM1, YTHDC2, YWHAE,
YWHAZ, YY1, ZBTB7C, ZC3H15, ZC3HC1, ZFPL1, ZFYVE1, ZMPSTE24, ZNF326, ZNF638, ZW10, ZWILCH, ZWINT

Link: http://www.ncbi.nlm.nih.gov/gene/4905
